Organism: Homo sapiens
Source: Enrichr library Rare Diseases AutoRIF Gene Lists
Set type: genes associated with a disease
Resource: https://amp.pharm.mssm.edu/geneshot/

Genes (257):
XG, PMAIP1, REN, SLC2A1, TTYH1, ADAM23, KCNQ4, MAPT, SSTR3, GFAP, IMPA2, BID, GABRG2, CHRNB2, P2RY1, DUSP1, POLE, MRI1, OPHN1, REG3A, INS, FGFR3, EPHB1, ID3, LYPD6,
TUBB2A, P2RY12, CNTNAP2, CCDC88A, KCNQ5, C1QL3, MECP2, TTPA, KIT, CASP3, TUBA1A, LRFN1, ATM, L1CAM, KCNA4, HCN1, SSTR1, CASP7, PDYN, SRPX2, REL, TUBA8, PDHA1, ECD, OSCAR,
PRNP, NAV1, RAC1, CHRNB4, P2RY2, GABRA1, AQP9, KANK1, CELF4, MMP2, CD68, P2RY4, ANG, LGI4, HTT, SRI, TRPV1, FOSB, IDE, PGP, STAR, NF1, GALR2, RBFOX1, CCL2,
LDHA, GRIA4, POMC, ME2, COIL, GALR1, REG3G, BDNF, GRIN2A, ANKK1, BMF, MAL, PSEN1, NGF, TNF, GNA14, SST, CASP1, TUBB4A, NSF, VEGFA, NEUROD1, SLC12A2, FN1, PSD,
TUBB3, KCNQ2, HES5, DRD2, CA3, TUBB, KCNAB1, SRC, EPM2A, CCNI, CHRNA7, ELP4, MIP, ERBB4, CLCN2, XBP1, HP, CABP1, SLC25A39, EFNB3, FH, KIF2A, CHRNA4, UBC, ACTR2,
PRKN, GDNF, SSTR4, RTN4R, CCL3, NTRK2, TRAF2, MTR, KCNA1, MTHFR, GABRD, CPD, KRIT1, NRG1, P2RY6, CLCA2, CASP4, FOS, ID2, DRD4, ASNS, BRD2, KARS1, CPA6, TGFB1,
CLC, SYN1, SCN2A, RHO, TPH2, PROX1, AZGP1, CCL4, NRXN1, ARX, KCNT1, SYP, CA4, KCNQ3, SCN1A, ABCG2, PLAUR, NUCLEOLIN, RELN, PIP, AQP1, KCNQ1, CORT, BAX, MLC1,
CASR, EPHA10, CPNE6, GPI, TPM3, GAL, SPAST, TUBB2B, MAP2, ABCB1, NLGN1, AQP4, FOXP2, CYP2C19, LGI2, NEUROD2, RTN4, C3, FYN, DEPDC5, LGI3, VPS13A, ADAM22, CDKL5, MAP3K5,
CHRNA2, RET, GABBR1, AFP, ATF5, DST, PUM2, MARCO, GAN, SLC30A3, C1QL2, ATP1A3, SERPINE1, RIOX2, APOE, ERN1, VEGFB, EPHB3, ASCL1, PRL, ADAM10, PIN1, HELB, HEPACAM, GLRA1,
LGI1, FES, CA1, SSTR5, AKT1, MYC, GABRA5, TNFSF15, ID1, BCL2L2, CA2, CD24, XIAP, MTOR, NHLRC1, P2RY13, BAD, AK5, KDELR1, BCL2L11, PACSIN1, WASF1, SOBP, ATP1A2, PLG,
SLC4A1, TRPC3, KCNK6, FOXA3, SCN1B, EFHC1, SCN2B

Set: Temporal epilepsy familial
